# thyroxine 5'-deiodinase activity

Organism: Xenopus laevis
Source: Gene Ontology annotations
Aspect: molecular function
Evidence codes: IDA direct assay; IEA electronic annotation

Catalysis of the reaction: 3,3',5-triiodo-L-thyronine + iodide + acceptor + H+ = L-thyroxine + acceptor-H2.

Genes annotated directly (3):
- dio3.L (deiodinase, iodothyronine, type 3 L homeolog): enables, IEA
- dio3.S (deiodinase, iodothyronine, type 3 S homeolog): enables, IEA
- dio1.L (deiodinase, iodothyronine type 1 L homeolog): enables, IDA PMID:16601143; IEA

Identifier: GO:0004800
Synonyms: outer ring-deiodinating pathway; thyroxine 5' deiodinase activity
Parent terms: is a oxidoreductase activity, acting on X-H and Y-H to form an X-Y bond
